Gene list: decreased circulating mineralocorticoid level
Species: Mus musculus (genes given as human orthologs)
Database: Harmonizome dataset MPO Gene-Phenotype Associations
Description: less than normal blood concentration of corticosteroids that influence water and electrolyte metabolism and balance (Mammalian Phenotype Ontology, MP_0003374)
Link: http://www.informatics.jax.org/searches/Phat.cgi?id=MP:0003374
Set type: phenotype
Association: gene-phenotype associations from phenotyping studies of knockout mice
Measurement: association by various assays depending on phenotype

Genes (12):
AGT HSD11B2 SLC4A5 WNK4 STAR CYP11B1 CYP11A1 POMC MC2R TGFB1 SLC5A2 SCNN1B
